Gene list: mRNA polyadenylation
Species: Homo sapiens
Database: Harmonizome dataset GO Biological Process Annotations 2023
Description: The enzymatic addition of a sequence of 40-200 adenylyl residues at the 3' end of a eukaryotic mRNA primary transcript. (Gene Ontology, GO_0006378)
Link: http://amigo.geneontology.org/amigo/term/GO_0006378
Set type: biological process
Association: gene-biological process associations from curated gene annotations
Measurement: association by literature curation

Genes (25):
AHCYL1, APP, CDC73, CPSF1, CPSF2, CPSF3, CSTF3, GRSF1, HEXIM1, LEO1, MTPAP, PABPC1, PAPOLA, PAPOLB, PAPOLG, PCF11, PEX2, PNPT1, SCAF8, SSU72, SYMPK, TENT2, TENT4B, TUT1, WDR33
